HSFY2 (heat shock transcription factor Y-linked 2)
Homo sapiens, ChEA3 tissue library, prostate

Content: genes co-expressed with the factor in samples of this tissue

Co-expressed genes (300):
CSPG4P5, REG3A, AC025263.3, GLUD1P6, RP11-15B24.3, PPP1R2P1, RP5-937E21.8, PARP4P3, ALPI, DEFB109B, RP11-433C9.3, RP11-303G3.6, DEFB131A, RP11-403P17.5, RP11-586K12.13, WFIKKN2, CSH1, RP11-192I24.1, IGKJ2, RP11-382B18.5, XX-FW81066F1.2, AC055876.1, RP11-343C2.7, RP11-506K19.1, AC004381.8,
RP1-172N19.1, AC073135.8, CICP6, CLDN34, SIGLEC22P, RP11-481L19.3, RP11-605P22.1, RP11-536C10.20, SIGLEC6, RPL23AP51, BMS1P21, PFN1P3, OR6E1P, RP11-1221G12.2, RP11-403I13.4, CTD-2313N18.7, RP11-402G3.5, DEFB109D, RP11-215A19.2, OR8T1P, GOLGA8M, RP11-407P15.1, PGA5, ARSLP1, RP11-697N18.3,
RP13-33H18.1, AC007228.8, CTD-2547E10.6, RP11-123K3.4, RP4-614O4.11, TMEM247, FAM238A, RP11-157L3.6, RAB40AL, CTD-2285G11.1, AC093063.2, RP11-23J9.6, CTD-2649C14.1, TRGV1, AC005779.2, CSH2, GOLGA2P2Y, RP13-210D15.4, BPIFB9P, GS1-600G8.4, EEF1DP2, LDC1P, RP11-77K12.5, RBMY2BP, RP13-228J13.10,
AP005242.1, ANKRD62P1, RP11-844P9.2, SMIM2, IDSP1, ENDOU, RP11-795F19.5, AC010642.2, RP11-145E5.5, RP11-508N22.9, AC016582.2, SAA2-SAA4, FAM74A3, RP11-369J21.13, MRPL35P3, TRGV5, GS1-124K5.8, RP11-402G3.3, AP002884.2, TSSK1B, IL21, RP11-342A23.1, RP11-885B4.2, ESRRAP2, AC090774.2,
RP11-536C10.12, RP11-141C7.5, RP11-182J1.14, BCRP7, RP11-100G15.10, ANTXRLP1, RP11-727A23.1, RP11-23J9.7, RP11-474N8.9, ANKFN1, CHST4, ENPP7P1, UBE2Q2P6, RP11-727A23.8, AC023908.1, CYP4A26P, RP4-809F18.1, AL365273.1, RP11-392E22.5, GS1-259H13.13, RFPL1, IGKJ1, ADGRG3, CTXN2, OR2A1,
MIPEPP3, ABCB1, INHCAP, FAM187B2P, PYY2, RP11-236F9.2, RP11-212P7.1, GPR79P, OR5BT1P, RP11-64D22.5, RP11-403F21.4, SPTLC1P1, OR7E101P, KLF17P2, SPDYE18, ZNF705A, ZCCHC18, ENPP7P7, RP13-210D15.9, ENPP7P3, SMURF2P1, RP11-73B2.6, MRPL42P4, C5orf67, BMS1P3,
RP11-193F5.4, FGF10, PPP1R2P4, OR9K1P, TBC1D26, HCG27, RPSAP41, LINC00674, BMS1P7, NME2P1, UBE2Q2P11, RP11-404P21.9, TRDC, RP11-98L5.5, RP1-37E16.12, RP11-81A22.5, RP11-343C2.9, ATXN3L, PCBP2, FIGNL2, CCDC33, RP11-505K9.4, FAM86KP, C3orf85, IDI2,
REP15, PTP4A1P6, TCP10L, PGBD4P3, GOLGA8O, RP3-370M22.8, CAPN3, CD99P1, NRN1L, MRPS31P4, TSSK2, DMBT1, TEX21P, AC093724.2, ANKRD18CP, IMPA1P1, CLCP1, RP11-69H7.2, LGALS17A, CYP2G1P, PRSS51, DEFB109A, FAM90A2P, FAM86FP, KRT8P47,
DASS-23B5.1, OR5E1P, ULK4P1, RP11-741G21.1, ATE1OSP, RP11-1223D19.1, MTTP, UGT2A3, CDX1, CICP4, OR7E12P, ENPP7P4, PKD1L3, CCL27, CR848007.2, RP11-340E6.1, PTCHD3P1, RPL13P6, CTD-2666L21.1, CADM3, CYP4F24P, LILRA4, RP11-214K3.25, VPS11, ACKR5,
ULK4P2, CTD-2104P17.1, MOXD2P, TCAF2P1, OR5AH1P, RP11-551L14.8, CTB-161M19.2, MALRD1, DRICH1, RP11-100G15.12, ZNF512, LGALS9DP, RP11-529H20.3, RP11-346J10.2, GCSHP3, OR52V1P, OR5BK1P, FDPSP7, UBE2Q2P16, SULT1A2, GS1-114I9.3, HMGN2P27, KIZ, SRP54-AS1, RPS4XP16,
RNF186, AGAP13P, FAM91A3P, LA16C-60G3.6, SLC6A21P, LA16C-306E5.2, PIK3R6, RP11-119D9.4, RPL23AP11, RP11-401E9.3, ZBTB45P1, RP11-266K4.1, IFITM4P, RAB28P5, CLEC20A, RP11-330M2.4, GIMD1, ZBTB32, GUCY2C, KCNE5, ACOT6, CLEC19A, RP11-55J15.2, ZFP92, GRIFIN,
RP11-756A22.7, RP11-65B7.2, ENPP7P2, GPR65, CSPG4P13, NR2E3, AC092835.2, SIGLEC17P, RP11-106M3.2, XXBAC-BPG181B23.6, NPM1P23, MGAM2, PTMAP3, HAND2, RP11-1281K21.2, SCAMP1, RP11-113C12.4, EEF1DP7, AP000304.12, GPAA1P1, YTHDF3, FBP2, MISFA, RPL23AP53, WASHC2FP
